Organism: Homo sapiens
Source: Harmonizome dataset DISEASES Text-mining Gene-Disease Association Evidence Scores 2025
Set type: disease
Association: gene-disease associations from automated text-mining of biomedical literature
Measurement: association by text-mining

Genes (161):
RAP1A, HP, ERV3-1, ERVFRD-1, ERVW-1, CCT7, SECISBP2, RPL4, ALB, IFNG, HSPD1, GPT, CD4, COQ2, IL10, TNF, HOMER1, MASP1, RPS8, EEF1A1, EEF1A2, HSPB6, AGBL3, RAP1B, HSPA4,
PSMD2, AGBL2, TBP, LIPI, ATAD1, IL6, CD8A, CRP, MST1R, IL4, CTSL, AGBL5, F3, SPAG1, IL1B, DHFR, CBS, IL2, TBL1X, TF, PRDX2, CTRB2, IL1A, CTRB1, HEATR9,
CS, STAG1, TNNI3, CPB2, SERGEF, TXN, PXDNL, PXDN, IL18, C3, RHD, RPA4, CALR, DHFR2, SUCO, PTGS1, TLR2, PON1, F2, PIGM, BTN2A1, PLBD2, PRAP1, LCN2, TPR,
NKTR, CSF2, LRG1, CCL2, G6PD, CXCL8, CA1, PIGQ, YBX3, PLEKHG4, H6PD, SERPINC1, IL5, GAPDH, ELANE, CP, PLG, VWF, HPGDS, HS1BP3, GCC2, METAP1, KRT76, GPT2, LCN9,
CKB, LMLN, PIK3C2A, CKMT2, PFN4, CKMT1B, PIGV, MYCBPAP, CKM, PFN3, C4A, HM13, SERPINF2, LRCH1, PNLIP, MILR1, F12, ITIH2, HIGD2A, RPS5, LSM4, CFP, TLR4, CA4, PTMS,
RAB4A-AS1, DHODH, HEPH, LGMN, HRG, CA5A, ENTPD3, CXCL10, CTSB, ADCY10, CRPPA, CENPV, APOA1, GC, PHKA2, ORM2, PRF1, CYP26A1, MYH14, ENTPD8, B3GAT1, CTSH, HPX, CD2, ORM1,
POMC, MORC1, CBY1, PPP3R1, A2M, KRTAP1-1, SLC11A1, SLCO6A1, GPX7, OLA1, ICAM1

Set: Babesiosis
A parasitic protozoa infectious disease that has_symptommild fevers and has_symptom anemia described as malaria-like symptoms caused by a protozoan of genus Babesia, which reproduce in red blood cells and cause hemolytic anemia. They are transmitted by Ixodid ticks or by blood transfusion. Babesiosis is a zoonotic disease. (Human Disease Ontology, DOID_9643)
